Relations of Homo sapiens DSN1 in curated interaction databases, through Pathway Commons

DSN1 interacts with ADNP (BioGRID) [PMID 24981860]; ADNP2 (BioGRID) [PMID 24981860]; AIMP2 (IntAct/BioGRID) [PMID 21900206]; APP (BioGRID) [PMID 21832049]; ATP5PB (IntAct) [PMID 32814053]; BAG6 (IntAct) [PMID 32814053]; BCAS2 (IntAct/BioGRID) [PMID 26186194, 28514442, 33961781]; BGN (IntAct) [PMID 32814053]; BRCA2 (IntAct/BioGRID) [PMID 26186194, 28514442, 33961781]; BUB1 (IntAct/BioGRID) [PMID 20360068]; BUB1B (IntAct/BioGRID) [PMID 25852190]; CBX1 (IntAct/BioGRID) [PMID 24981860, 27705803, 35271311]; CBX3 (BIND/IntAct/BioGRID/HPRD) [PMID 15502821, 24981860, 27705803, 33961781, 34079125]; CBX5 (BIND/IntAct/BioGRID/HPRD) [PMID 15502821, 20231385, 20562864, 24981860, 26186194, 26496610 and 3 more]; CCDC102A (IntAct/BioGRID) [PMID 26496610]; CCNF (BioGRID) [PMID 33729478]; CENPA (BioGRID) [PMID 34079125]; CENPC (IntAct/BioGRID) [PMID 28514442, 33961781]; CHAF1A (BioGRID) [PMID 24981860]; CHAF1B (BioGRID) [PMID 24981860, 33961781]; CHAMP1 (BioGRID) [PMID 24981860]; CHD4 (BioGRID) [PMID 24981860]; COL26A1 (IntAct) [PMID 32814053]; COPA (IntAct/BioGRID) [PMID 26496610]; CTDP1 (IntAct/BioGRID) [PMID 26496610].
DSN1 interacts with DNAJC7 (BioGRID) [PMID 35271311]; DUSP16 (BioGRID) [PMID 33961781]; EGLN3 (IntAct/BioGRID) [PMID 26972000]; EHMT1 (BioGRID) [PMID 24981860]; EHMT2 (BioGRID) [PMID 24981860]; ETFB (IntAct/BioGRID) [PMID 28514442, 33961781]; EXOC5 (IntAct/BioGRID) [PMID 26186194, 28514442, 33961781]; EXOC6 (IntAct/BioGRID) [PMID 26186194, 28514442, 33961781]; EXOC7 (IntAct/BioGRID) [PMID 26186194, 28514442, 33961781]; FHL2 (IntAct/BioGRID) [PMID 26186194, 28514442, 33961781]; FZR1 (BioGRID) [PMID 33306668]; GAPDHS (BioGRID) [PMID 33961781]; GAS2L1 (HPRD) [PMID 15502821, 15824131]; GUSBP5 (BioGRID) [PMID 33961781]; GYPA (BioGRID) [PMID 33961781]; HGS (IntAct/BioGRID) [PMID 32296183]; HNF4A (BIND) [PMID 14988562]; HSP90AA1 (BioGRID) [PMID 20404110]; HSPA4 (BioGRID) [PMID 35271311]; ICAM5 (IntAct) [PMID 32814053]; ICE2 (IntAct/BioGRID) [PMID 26496610]; KIF2B (IntAct/BioGRID) [PMID 28514442, 33961781]; KLF11 (IntAct) [PMID 32814053]; KNL1 (IntAct/BioGRID) [PMID 15502821, 23334297, 24981860, 26186194, 26496610, 27705803 and 2 more]; KRT78 (BioGRID) [PMID 33961781].
DSN1 interacts with LRIF1 (BioGRID) [PMID 24981860]; MDC1 (IntAct/BioGRID) [PMID 29656893]; MIS12 (BIND/IntAct/BioGRID/HPRD) [PMID 15371340, 15502821, 15824131, 20360068, 20404110, 21199919 and 8 more]; MLF1 (IntAct/BioGRID) [PMID 26186194, 28514442, 33961781]; MOV10 (BioGRID) [PMID 22658674]; MYH9 (IntAct/BioGRID) [PMID 26496610]; NAA11 (BioGRID) [PMID 33961781]; NDC80 (IntAct/BioGRID/HPRD) [PMID 15824131, 26186194, 26496610, 27705803, 28514442, 33961781]; NPAS1 (BioGRID) [PMID 33961781]; NR3C1 (BioGRID) [PMID 31182584]; NSL1 (BIND/IntAct/BioGRID/HPRD) [PMID 15502821, 15824131, 20231385, 20404110, 23334297, 24981860 and 5 more]; NUF2 (IntAct/BioGRID) [PMID 26186194, 26496610, 27705803, 28514442, 33961781, 35271311]; NUP58 (IntAct) [PMID 32814053]; NXF1 (BioGRID) [PMID 22658674]; PCGF6 (BioGRID) [PMID 24981860]; PCNA (IntAct/BioGRID) [PMID 26496610]; PIK3R3 (IntAct/BioGRID) [PMID 21900206]; PMF1 (IntAct/BioGRID/HPRD) [PMID 15502821, 20404110, 24981860, 26186194, 26496610, 27705803 and 2 more]; PML (IntAct/BioGRID) [PMID 26496610]; POGZ (BioGRID) [PMID 24981860]; POLR3B (IntAct/BioGRID) [PMID 26496610]; PPP1CC (IntAct/BioGRID) [PMID 26186194, 28514442, 30344098, 33961781]; PURG (IntAct/BioGRID) [PMID 24981860]; PYGM (BioGRID) [PMID 33961781]; RBBP4 (IntAct/BioGRID) [PMID 24981860].
DSN1 interacts with RNF20 (IntAct/BioGRID) [PMID 26186194, 28514442, 33961781]; RNF40 (IntAct/BioGRID) [PMID 26186194, 28514442, 33961781]; RPS19BP1 (BioGRID) [PMID 24981860]; S100A2 (BioGRID) [PMID 33961781]; S100A6 (BioGRID) [PMID 33961781]; S100P (BioGRID) [PMID 33961781]; SALL1 (IntAct/BioGRID) [PMID 26186194, 28514442, 33961781]; SALL2 (IntAct/BioGRID) [PMID 28514442]; SCAI (BioGRID) [PMID 24981860]; SGO1 (BioGRID) [PMID 24981860]; SKA2 (BioGRID) [PMID 22371557]; SPC24 (IntAct/BioGRID/HPRD) [PMID 15824131, 24981860, 26186194, 26496610, 27705803, 28514442 and 1 more]; SPC25 (IntAct/BioGRID) [PMID 26186194, 26496610, 27705803, 28514442, 33961781]; SUGT1 (BioGRID) [PMID 20404110, 22869522]; TP73 (BioGRID) [PMID 26186194, 33961781]; TPST2 (BioGRID) [PMID 33961781]; TTC3 (IntAct/BioGRID) [PMID 26496610]; UBR5 (IntAct/BioGRID) [PMID 26496610]; WDFY2 (IntAct/BioGRID) [PMID 28514442, 33961781]; WIZ (BioGRID) [PMID 24981860]; YBEY (IntAct/BioGRID) [PMID 24981860]; ZNF644 (BioGRID) [PMID 24981860]; ZWINT (BIND/IntAct/BioGRID/HPRD) [PMID 15502821, 15824131, 20360068, 24981860, 26186194, 26496610 and 3 more].
DSN1 is in a complex with CBX5 (CORUM) [PMID 15502821]; MIS12 (IntAct/CORUM) [PMID 14681455, 15502821, 21633384, 23418356]; NSL1 (IntAct/CORUM) [PMID 14681455, 15502821, 21633384, 23418356]; PMF1 (IntAct/CORUM) [PMID 14681455, 15502821, 21633384, 23418356]; ZWINT (CORUM) [PMID 15502821].